# histone deacetylase activity, hydrolytic mechanism

Organism: Gallus gallus
Source: Gene Ontology annotations
Aspect: molecular function
Evidence codes: IEA electronic annotation; ISS sequence or structural similarity

Catalysis of the reaction: H2O + N6-acetyl-L-lysyl-[histone] = acetate + L-lysyl-[histone].

Genes annotated directly: enables, IEA (4):
HDAC8 HDAC9 HDAC11 HDAC7

Genes annotated directly: enables, IEA; ISS (4):
HDAC1, HDAC2, HDAC3, HDAC4

Further genes annotated to more specific terms (1):
- SIRT1 (sirtuin 1)

Identifier: GO:0141221
Synonyms: histone deacetylase activity, NAD-independent
Parent terms: is a histone deacetylase activity; is a hydrolase activity, acting on carbon-nitrogen (but not peptide) bonds, in linear amides
Child terms with annotated genes: histone H4K16 deacetylase activity, hydrolytic mechanism (1); histone H4K12 deacetylase activity, hydrolytic mechanism (1)
